Cell type: T helper 2(Th2) cell, Nasal mucosa
Species: Homo sapiens
Database: CellMarker 2.0
Cell Ontology: CL:0000546
Papers: Innate and adaptive nasal mucosal immune responses following experimental human pneumococcal colonization. The Journal of clinical investigation 2019 (PMID 31361601)
Tissue: Nasal mucosa
Condition: normal

Marker genes (1):
- PTGDR2 (prostaglandin D2 receptor 2): reported as CRTH2; experiment (PMID 31361601)
